GAD Gene-Disease Associations
Organism: Homo sapiens
Source: Harmonizome
Gene-disease associations curated from genetic association studies

disorganized attachment behavior: DRD4
  disease cluster belonging to disease group psych (Genetic Association Database)
cholangitis, sclerosing; inflammatory bowel disease, nos; inflammatory bowel diseases; liver cirrhosis: HLA-B, HLA-C, HLA-DRB1
  disease cluster belonging to disease group unknown (Genetic Association Database)
radiographically evident osteoarthritis: HAPLN1, MATN1
  disease cluster belonging to disease group other (Genetic Association Database)
gastrointestinal bleeding: CYP2C9
  Hemorrhage affecting the gastrointestinal tract. (Human Phenotype Ontology, HP_0002239)
inflammatory myopathies: HLA-DQA1, HLA-DQB1, HLA-DRB1
  disease cluster belonging to disease group immune (Genetic Association Database)
asthma and ige in childhood: IL4
  disease cluster belonging to disease group immune (Genetic Association Database)
menopause, premature: VDR
inflammation; varicose ulcer: ESR1, ESR2
  disease cluster belonging to disease group unknown (Genetic Association Database)
affective psychoses: BDNF, SLC6A4
  disease cluster belonging to disease group psych (Genetic Association Database)
focal segmental glomsclerosis; glomerulosclerosis, focal segmental: ACE, APOL1, IL6, MYH9, TGFB1, TNF
  disease cluster belonging to disease group unknown (Genetic Association Database)
lactose intolerance; osteoporosis: LCT
  disease cluster belonging to disease group metabolic (Genetic Association Database)
cardiovascular diseases; dementia: APOE, SLC6A4
  disease cluster belonging to disease group cardiovascular (Genetic Association Database)
choroidal neovascularization: ARMS2, CFH, HTRA1
  new, abnormal, vessel development of the thin, highly vascularized membrane covering most of the posterior of the eye between the retina and the sclera (Mammalian Phenotype Ontology, MP_0005546)
schizotypal personality: NRG1
  disease cluster belonging to disease group psych (Genetic Association Database)
myelin deficiencies: SOX10
  disease cluster belonging to disease group other (Genetic Association Database)
hemorrhage; thrombophilia: F5
  disease cluster belonging to disease group hematological (Genetic Association Database)
dermatitis, atopic; ichthyosis vulgaris: FLG
  disease cluster belonging to disease group immune (Genetic Association Database)
digoxin, serum concentration: ABCB1
  disease cluster belonging to disease group pharmacogenomic (Genetic Association Database)
attention deficit disorder; conduct disorder; aggressive behavior: SLC6A4
  disease cluster belonging to disease group psych (Genetic Association Database)
acenocoumarol and phenprocoumon: APOE, CALU, CYP2C9, GGCX, VKORC1
  disease cluster belonging to disease group pharmacogenomic (Genetic Association Database)
glomerulonephritis, iga; iga glomerulonephritides; kidney diseases: AGT
  disease cluster belonging to disease group renal (Genetic Association Database)
parkinson's disease; sleep disorders: DRD2, DRD3, DRD4
  disease cluster belonging to disease group neurological (Genetic Association Database)
allograft nephropathy: ACE
  disease cluster belonging to disease group unknown (Genetic Association Database)
epilepsies, partial: ADCY9, ADGRL3, PTPRD, ZNF385D
alcoholism; hypertension: COMT
  disease cluster belonging to disease group chemdependency (Genetic Association Database)
atherosclerosis; inflammation; macular degeneration: CFH
  disease cluster belonging to disease group cardiovascular (Genetic Association Database)
atrial fibrillation; cardiomyopathy, dilated; syndrome: LMNA
  disease cluster belonging to disease group cardiovascular (Genetic Association Database)
shoulder dislocation; soft tissue injuries: COL1A1
  disease cluster belonging to disease group unknown (Genetic Association Database)
cardiovascular diseases; sleep apnea, obstructive: ADRB1
  disease cluster belonging to disease group cardiovascular (Genetic Association Database)
meningitis, meningococcal; meningococcal meningitis; tuberculosis: TLR2
  disease cluster belonging to disease group infection (Genetic Association Database)
